gamma-glutamylaminecyclotransferase activity
Sus scrofa, Gene Ontology annotations

Catalysis of the reaction: epsilon-(L-gamma-glutamyl)-L-lysine = L-lysine + 5-oxo-L-proline.

Identifier: GO:0061929
Parent terms: is a amidine-lyase activity
Aspect: molecular function
Evidence codes: IEA electronic annotation

Genes annotated directly (1):
- GGACT (gamma-glutamylamine cyclotransferase): enables, IEA
